BID
Homo sapiens, miEAA, NPInter mature

microRNAs (27):
- hsa-miR-675-3p
- hsa-miR-520g-3p
- hsa-miR-30d-3p
- hsa-miR-29a-3p
- hsa-miR-30b-3p
- hsa-miR-149-3p
- hsa-miR-4298
- hsa-miR-938
- hsa-miR-605-5p
- hsa-miR-631
- hsa-miR-612
- hsa-miR-1302
- hsa-miR-30a-3p
- hsa-miR-520h
- hsa-miR-892a
- hsa-miR-3171
- hsa-miR-30e-3p
- hsa-miR-145-3p
- hsa-miR-26a-2-3p
- hsa-miR-4311
- hsa-miR-125b-2-3p
- hsa-miR-711
- hsa-miR-30c-1-3p
- hsa-miR-1228-3p
- hsa-miR-495-3p
- hsa-miR-548t-5p
- hsa-miR-3120-3p
